microRNA set: GO0048701 embryonic cranial skeleton morphogenesis
Species: Rattus norvegicus
Database: miEAA, miRWalk GO mature

microRNAs (1):
rno-miR-23b-3p
